# kidney medulla cysts

Organism: Mus musculus (genes given as human orthologs)
Source: Harmonizome dataset MPO Gene-Phenotype Associations
Set type: phenotype
Association: gene-phenotype associations from phenotyping studies of knockout mice
Measurement: association by various assays depending on phenotype

abnormal membranous sacs appearing in the inner portion of the kidney which consists of the renal pyramids (Mammalian Phenotype Ontology, MP_0011307)

Genes (10):
ACE, AQP2, BCL2, GPC3, INVS, NEK8, NPHS1, PAX2, PKD1, PKD2

Link: http://www.informatics.jax.org/searches/Phat.cgi?id=MP:0011307
